# tRNA pseudouridine(38-40) synthase activity

Organism: Caenorhabditis elegans
Source: Gene Ontology annotations
Aspect: molecular function
Evidence codes: IEA electronic annotation

Catalysis of the reaction: uridine(38/39/40) in tRNA = pseudouridine(38/39/40) in tRNA. Modifies uridine(38), uridine(39) and/or uridine(40) in tRNA.

Genes annotated directly (2):
- pus-1 (Pseudouridylate synthase 1 homolog;tRNA pseudouridine synthase): enables, IEA
- Y73B6BL.29 (tRNA pseudouridine synthase): enables, IEA

Identifier: GO:0160147
Synonyms: PSUI activity; tRNA pseudouridylate synthase
Parent terms: is a tRNA pseudouridine synthase activity
